# pre-mRNA catabolic process

Organism: Macaca mulatta
Source: Gene Ontology annotations
Aspect: biological process
Evidence codes: IEA electronic annotation

The chemical reactions and pathways resulting in the breakdown of the unspliced pre-mRNA (pre-messenger RNA).

Genes annotated directly (1):
- ZPR1 (ZPR1 zinc finger): involved in, IEA

Identifier: GO:1990261
Synonyms: pre-mRNA decay; unspliced RNA decay
Parent terms: is a RNA catabolic process
